Organism: Xenopus laevis
Source: Alliance of Genome Resources disease annotations
Evidence codes: IEA electronic annotation

Associated genes (1):
- amacr.L: implicated via orthology, IEA based on AMACR (Hsa)

Disease: alpha-methylacyl-CoA racemase deficiency
A peroxisomal disease that is characterized by retinitis pigmentosa resulting in progressive visual failure, learning difficulties, a peripheral neuropathy, and hypogonadism and that has material basis in homozygous mutation in the AMACR gene on chromosome 5p13.2-q11.1.
Identifier: DOID:0060602
Synonyms: AMACRD; AMACR Deficiency
Parent terms: is a lipid metabolism disorder; is a nervous system disease; is a peroxisomal disease
